Organism: Mus musculus
Source: miEAA, GO Annotations indirect mature

microRNAs (22):
mmu-miR-105, mmu-miR-129-5p, mmu-miR-1298-5p, mmu-miR-150-5p, mmu-miR-15a-5p, mmu-miR-1971, mmu-miR-1981-5p, mmu-miR-291a-3p, mmu-miR-294-3p, mmu-miR-295-3p, mmu-miR-302a-3p, mmu-miR-302b-3p, mmu-miR-302d-3p, mmu-miR-3087-3p, mmu-miR-3110-5p, mmu-miR-3113-5p, mmu-miR-3470b, mmu-miR-5101, mmu-miR-5125, mmu-miR-5127, mmu-miR-669b-5p, mmu-miR-687

microRNA set: negative regulation of DNA damage checkpoint (GO:2000002)
